Organism: Homo sapiens
Source: miEAA, NPInter precursor

microRNAs (1):
- hsa-mir-1260b

microRNA set: PRKAR2A
